# telomere maintenance via telomere lengthening (GO:0010833)

Organism: Danio rerio
Source: FishEnrichr library GO Biological Process 2018
Set type: genes annotated to a Gene Ontology biological process

Genes (12):
ctc1, ogg1, ptges3a, ptges3b, rad50, rpa1, smg5, smg6, smg7, stn1, terf2ip, tert
